Disease: kidney angiomyolipoma
Species: Drosophila melanogaster
Database: Alliance of Genome Resources disease annotations
Identifier: DOID:8411
Synonyms: angiomyolipoma of kidney; renal angiomyolipoma
Parent terms: is a kidney benign neoplasm; is a angiomyolipoma
Evidence codes: IEA electronic annotation

Associated genes (1):
- mTor (mechanistic Target of rapamycin): implicated via orthology, IEA based on MTOR (Hsa)
